Gene set: transcriptional activator activity, RNA polymerase II transcription regulatory region sequence-specific binding (GO:0001228)
Species: Caenorhabditis elegans
Database: WormEnrichr library GO Molecular Function 2018
Set type: genes annotated to a Gene Ontology molecular function

Genes (44):
end-3, tdp-1, end-1, egl-18, ceh-21, ham-1, elt-1, unc-30, ceh-17, ceh-30, ces-2, elt-4, ceh-32, zip-7, ceh-49, ceh-88, ceh-48, ceh-31, hlh-1, elt-2, elt-7, ceh-39, lag-1, atf-8, egl-5,
cfi-1, ceh-33, nhr-6, zip-6, elt-6, mab-5, hlh-4, odr-7, ceh-34, lin-39, ztf-11, unc-3, camt-1, ceh-38, elt-3, sam-10, spe-44, unc-39, cec-10
